Pathway: butirosin and neomycin biosynthetic pathway
Species: Rattus norvegicus
Database: Rat Genome Database Pathway Ontology annotations
Description: Those metabolic reactions involved in the synthesis of butirosin and neomycin -aminoglycoside antibiotics produced by Bacillus circulans and Streptomyces fradiae, respectively.
Identifier: PW:0001155
Parent terms: is a metabolic pathway of secondary metabolites
Evidence codes: IEA electronic annotation

Genes annotated directly: IEA from KEGG (4):
- Gck (glucokinase)
- Hk1 (hexokinase 1)
- Hk2 (hexokinase 2)
- Hk3 (hexokinase 3)
